# negative regulation of mitophagy (GO:1901525)

Organism: Homo sapiens
Source: miEAA, GO Annotations indirect mature

microRNAs (5):
- hsa-miR-17-5p
- hsa-miR-27a-3p
- hsa-miR-27b-3p
- hsa-miR-296-3p
- hsa-miR-744-5p
